# PE(22:0/14:0)

Organism: Homo sapiens
Source: Harmonizome dataset HMDB Metabolites of Enzymes
Set type: metabolite
Association: protein-metabolite associations by manual literature curation
Measurement: association by literature curation

Genes (42):
- PLSCR4 (phospholipid scramblase 4)
- PLA2G6 (phospholipase A2 group VI)
- PEBP1 (phosphatidylethanolamine binding protein 1)
- PLA2G12B (phospholipase A2 group XIIB)
- ATP11B (ATPase phospholipid transporting 11B (putative))
- ATP8A2 (ATPase phospholipid transporting 8A2)
- CEPT1 (choline/ethanolamine phosphotransferase 1)
- PLA2G2E (phospholipase A2 group IIE)
- PLD1 (phospholipase D1)
- PLD2 (phospholipase D2)
- PLA2G3 (phospholipase A2 group III)
- PLA2G1B (phospholipase A2 group IB)
- NAPEPLD (N-acyl phosphatidylethanolamine phospholipase D)
- PLA2G4A (phospholipase A2 group IVA)
- ATP11A (ATPase phospholipid transporting 11A)
- PLA2G2F (phospholipase A2 group IIF)
- PLA2G5 (phospholipase A2 group V)
- PLA2G4B (phospholipase A2 group IVB)
- PLSCR5 (phospholipid scramblase family member 5)
- PLA2G2D (phospholipase A2 group IID)
- ATP8B4 (ATPase phospholipid transporting 8B4 (putative))
- PISD (phosphatidylserine decarboxylase)
- ATP10A (ATPase phospholipid transporting 10A (putative))
- ATP11C (ATPase phospholipid transporting 11C (ATP11C blood group))
- ABHD4 (abhydrolase domain containing 4, N-acyl phospholipase B)
- ATP8A1 (ATPase phospholipid transporting 8A1)
- PLSCR1 (phospholipid scramblase 1)
- ATP9A (ATPase phospholipid transporting 9A)
- PLSCR3 (phospholipid scramblase 3)
- SELENOI (selenoprotein I)
- PLSCR2 (phospholipid scramblase 2)
- ATP10B (ATPase phospholipid transporting 10B (putative))
- ATP8B2 (ATPase phospholipid transporting 8B2)
- PLD4 (phospholipase D family member 4)
- ATP10D (ATPase phospholipid transporting 10D (putative))
- ATP8B3 (ATPase phospholipid transporting 8B3)
- PLTP (phospholipid transfer protein)
- ATP8B1 (ATPase phospholipid transporting 8B1)
- PLD3 (phospholipase D family member 3)
- PEBP4 (phosphatidylethanolamine binding protein 4)
- PEMT (phosphatidylethanolamine N-methyltransferase)
- PLA2G10 (phospholipase A2 group X)

Link: http://www.hmdb.ca/metabolites/HMDB09481
